Organism: Rattus norvegicus
Source: Gene Ontology annotations
Aspect: molecular function
Evidence codes: IBA biological aspect of ancestor; IEA electronic annotation; ISO sequence orthology

Genes annotated directly (5):
- Myo9b (myosin IXb): enables, ISO
- Slit1 (slit guidance ligand 1): enables, IBA; IEA; ISO
- Slit2 (slit guidance ligand 2): enables, ISO
- Slit3 (slit guidance ligand 3): enables, IBA; ISO
- Tgfb1i1 (transforming growth factor beta 1 induced transcript 1): enables, ISO

Genes annotated directly: enables, IBA (4):
Lgr4, Lgr6, Rtn4r, Rtn4rl1

GO term: Roundabout binding
Binding to Roundabout (ROBO) receptor, a transmembrane receptor.
Identifier: GO:0048495
Parent terms: is a signaling receptor binding
